# Heterochromatin domain

Organism: Homo sapiens
Source: Enrichr library Jensen COMPARTMENTS
Set type: proteins located in a subcellular compartment
Resource: http://compartments.jensenlab.org/

Genes (74):
- NDE1 (nudE neurodevelopment protein 1)
- DICER1 (dicer 1, ribonuclease III)
- CBX1 (chromobox 1)
- KIF4A (kinesin family member 4A)
- SGF29 (SAGA complex associated factor 29)
- SUV39H1 (SUV39H1 histone lysine methyltransferase)
- NANOG (Nanog homeobox)
- H4C11 (H4 clustered histone 11)
- CRYBG1 (crystallin beta-gamma domain containing 1)
- H4C5 (H4 clustered histone 5)
- H4C4 (H4 clustered histone 4)
- DNMT1 (DNA methyltransferase 1)
- LBR (lamin B receptor)
- SMC5 (structural maintenance of chromosomes 5)
- DNMT3A (DNA methyltransferase 3 alpha)
- ADCY5 (adenylate cyclase 5)
- GTF3C1 (general transcription factor IIIC subunit 1)
- BMI1 (BMI1 proto-oncogene, polycomb ring finger)
- INSRR (insulin receptor related receptor)
- DAXX (death domain associated protein)
- H2BC21 (H2B clustered histone 21)
- SALL1 (spalt like transcription factor 1)
- MTR (5-methyltetrahydrofolate-homocysteine methyltransferase)
- SMARCA2 (SWI/SNF related BAF chromatin remodeling complex subunit ATPase 2)
- SLC38A2 (solute carrier family 38 member 2)
- CENPA (centromere protein A)
- RAD51 (RAD51 recombinase)
- BBOX1 (gamma-butyrobetaine hydroxylase 1)
- SRRT (serrate, RNA effector molecule)
- H4C3 (H4 clustered histone 3)
- SMARCA4 (SWI/SNF related BAF chromatin remodeling complex subunit ATPase 4)
- BUB1 (BUB1 mitotic checkpoint serine/threonine kinase)
- RNF20 (ring finger protein 20)
- H4C16 (H4 histone 16)
- H4C1 (H4 clustered histone 1)
- DDB1 (damage specific DNA binding protein 1)
- RING1 (ring finger protein 1)
- LMNA (lamin A/C)
- GYPC (glycophorin C (Gerbich blood group))
- PROK2 (prokineticin 2)
- SMC6 (structural maintenance of chromosomes 6)
- CBX3 (chromobox 3)
- XRCC1 (X-ray repair cross complementing 1)
- ATRX (ATRX chromatin remodeler)
- H2AC20 (H2A clustered histone 20)
- H4C9 (H4 clustered histone 9)
- OXTR (oxytocin receptor)
- AMPD1 (adenosine monophosphate deaminase 1)
- LARS1 (leucyl-tRNA synthetase 1)
- EZH2 (enhancer of zeste 2 polycomb repressive complex 2 subunit)
- CENPS (centromere protein S)
- EHMT2 (euchromatic histone lysine methyltransferase 2)
- MPC1 (mitochondrial pyruvate carrier 1)
- MMP11 (matrix metallopeptidase 11)
- DNMT3B (DNA methyltransferase 3 beta)
- TADA3 (transcriptional adaptor 3)
- H4C6 (H4 clustered histone 6)
- KAT2A (lysine acetyltransferase 2A)
- SIRT2 (sirtuin 2)
- CHAF1A (chromatin assembly factor 1 subunit A)
- H4C14 (H4 clustered histone 14)
- H4C13 (H4 clustered histone 13)
- CHAF1B (chromatin assembly factor 1 subunit B)
- H4C2 (H4 clustered histone 2)
- H4C15 (H4 clustered histone 15)
- RNF144B (ring finger protein 144B)
- RAG1 (recombination activating 1)
- FOLR1 (folate receptor alpha)
- H4C8 (H4 clustered histone 8)
- H4C12 (H4 clustered histone 12)
- CBX5 (chromobox 5)
- STUB1 (STIP1 homology and U-box containing protein 1)
- H2AC18 (H2A clustered histone 18)
- SIRT1 (sirtuin 1)
